Organism: Homo sapiens
Source: DSigDB
Evidence: PubChem bioassay activity

Targets (2):
- EHMT2 (euchromatic histone lysine methyltransferase 2): Potency 50.1187 uM
- KCNH2 (potassium voltage-gated channel subfamily H member 2): Potency 2.8184 uM

Compound: H-89 DIHYDROCHLORIDE
